Organism: Drosophila melanogaster
Source: Alliance of Genome Resources curated wild-type expression
Further genes annotated only to more specific terms: 352

Genes expressed here (3):
- mspo (M-spondin): (adult stage, in situ reporter) PMID:10781948
- salm (spalt major): (adult stage, in situ reporter) PMID:10781948
- waw (waclaw): (adult stage, in situ reporter) PMID:10781948

Structure: adult external thorax
The external integumentary structures that make up the surface of the adult thorax.
Identifier: FBbt:00004551
Parent terms: is a tagmatic subdivision of integument; part of adult thorax; part of adult integumentary system
Child terms with annotated genes: notum (41); pleurum (11); adult external prothorax (1); adult external mesothorax (45); leg (246); wing (163); haltere (14); adult thoracic mechanosensory chaeta (6)
